Disease: Molluscum Contagiosum
Species: Homo sapiens
Database: DisGeNET, all sources
UMLS: C0026393
Class: Disease or Syndrome

Score 0.1 to 0.3 (1):
- CARMIL2 (capping protein regulator and myosin 1 linker 2)

Score below 0.1, mostly text-mined (17):
CASP8 CD34 CCR8 EGF FLG HLA-C IFN1@ IFNB1 CCL1 SLAMF1 TCHH TLR3 IKBKG CFLAR DEDD SH3BP4 TLR9
